Regulator: TP63 (tumor protein p63)
Organism: Homo sapiens
Source: RegNetwork

Targets (30):
- DELEC1
- BAX (BCL2 associated X, apoptosis regulator)
- BRCA1 (BRCA1 DNA repair associated)
- CDKN1A (cyclin dependent kinase inhibitor 1A)
- DAXX (death domain associated protein)
- DDB2 (damage specific DNA binding protein 2)
- DDIT4 (DNA damage inducible transcript 4)
- EP300 (EP300 lysine acetyltransferase)
- EVPL (envoplakin)
- FDXR (ferredoxin reductase)
- GRB2 (growth factor receptor bound protein 2)
- HIPK2 (homeodomain interacting protein kinase 2)
- HNRNPAB (heterogeneous nuclear ribonucleoprotein A/B)
- ID2 (inhibitor of DNA binding 2)
- KLF4 (KLF transcription factor 4)
- PPARA (peroxisome proliferator activated receptor alpha)
- PPP1R13B (protein phosphatase 1 regulatory subunit 13B)
- PPP2R5A (protein phosphatase 2 regulatory subunit B'alpha)
- S100A2 (S100 calcium binding protein A2)
- SERPINB5 (serpin family B member 5)
- SMARCD3 (SWI/SNF related BAF chromatin remodeling complex subunit D3)
- SSRP1 (structure specific recognition protein 1)
- TCF4 (transcription factor 4)
- TP53 (tumor protein p53)
- TP63 (tumor protein p63)
- TP73 (tumor protein p73)
- VDR (vitamin D receptor)
- WT1 (WT1 transcription factor)
- XPC (XPC complex subunit, DNA damage recognition and repair factor)
- ZNF750 (zinc finger protein 750)
